wing axillary muscle hg1 motor neuron
Drosophila melanogaster, Alliance of Genome Resources curated wild-type expression

Motor neuron that innervates the external muscle of fourth axillary hg1, ipsilaterally (O'Sullivan et al., 2018; Ehrhardt et al., 2023). Its large soma is found in the ventral mesothoracic neuromere and it has dense arborization, restricted to the ipsilateral hemisphere, in the dorsal mesothoracic neuromere, including the wing neuropil (O'Sullivan et al., 2018; Ehrhardt et al., 2023). In males, it is required for normal sine song (Shirangi et al., 2013; Ehrhardt et al., 2023) and also plays a role in pulse song generation (O'Sullivan et al., 2018). It is a fruitless vMS2 neuron (Cheong et al., 2024).

Identifier: FBbt:00047246
Synonyms: hg1_MN; wing axillary muscle iv1 motor neuron
Parent terms: is a direct flight muscle motor neuron; is a adult fruitless vMS2 neuron

Genes expressed here (1):
- fru (fruitless): (adult stage, in situ reporter) PMID:24183665
